autosomal recessive intellectual developmental disorder 76
Homo sapiens, Alliance of Genome Resources disease annotations

An autosomal recessive intellectual developmental disorder that has material basis in homozygous mutation in the GRIA1 gene on chromosome 5q33.

Identifier: DOID:0081235
Synonyms: Mental Retardation, Autosomal Recessive 76; MRT76
Parent terms: is a autosomal recessive intellectual developmental disorder
Evidence codes: IAGP association of genotype and phenotype

Associated genes (1):
- GRIA1 (glutamate ionotropic receptor AMPA type subunit 1): implicated, IAGP
